# regulation of feeding behavior (GO:0060259)

Organism: Caenorhabditis elegans
Source: WormEnrichr library Coexpression Predicted GO Biological Process 2018
Set type: genes predicted for the term from their co-expression with genes already linked to it

Genes (200):
aat-5, abts-3, acr-5, acy-1, acy-2, aex-3, amt-3, avr-14, bug-1, cab-1, cal-4, camt-1, cat-1, ccb-1, cdka-1, ceh-17, ceh-24, cfi-1, cha-1, che-12, cho-1, ckk-1, ckr-2, clip-1, cls-3,
cmk-1, cpna-4, cpna-5, cwp-5, daf-37, daf-5, dgk-1, dkf-2, dop-1, dop-2, dop-3, dop-5, dop-6, dyn-1, eat-4, egl-10, egl-19, egl-2, egl-21, egl-3, egl-36, egl-47, egl-8, F10E7.9, F21D12.3,
F54C9.7, flp-1, flp-18, flp-9, frm-3, gar-1, gar-2, gar-3, gbb-1, gbb-2, gcy-15, gcy-7, gcy-8, glc-3, glr-1, glr-3, glr-5, gnrr-4, gpa-2, gpa-3, gpa-7, gpcp-1, grk-2, hda-4, hif-1,
hlh-30, ida-1, jnk-1, jph-1, K09E9.4, K11H12.9, kcc-2, kcnl-2, kin-1, klu-1, klu-2, kvs-1, lad-2, lgc-30, lgc-31, lgc-39, lgc-46, lgc-50, lgc-56, lgc-57, lgc-58, lin-14, lin-59, lron-14, M03C11.1,
madd-4, mapk-15, marc-5, mec-1, mec-18, mec-4, mef-2, mgl-2, mgl-3, mod-1, nca-2, ncx-4, nhr-6, nlg-1, nlp-14, npr-16, npr-18, npr-27, npr-3, odr-10, odr-3, olrn-1, pde-1, pde-3, pde-4,
pdfr-1, pkc-1, plc-1, ptl-1, ptp-3, qui-1, rab-3, rbf-1, rga-6, rgs-1, rimb-1, sad-1, sbt-1, scd-2, ser-2, ser-3, ser-4, slo-1, slo-2, sma-9, snet-1, sng-1, snn-1, snt-1, snt-3,
snt-4, snt-7, sol-1, sta-1, sulp-1, syd-1, tag-180, tax-6, tbc-16, tbc-18, tbc-8, tmc-1, tom-1, tpa-1, trk-1, trp-1, trp-2, twk-17, twk-39, tyra-3, ubc-17, ubc-21, unc-10, unc-103, unc-104,
unc-13, unc-14, unc-16, unc-17, unc-18, unc-2, unc-25, unc-26, unc-31, unc-36, unc-41, unc-43, unc-47, unc-49, unc-58, unc-64, unc-7, unc-73, unc-77, unc-79, unc-80, unc-9, zag-1, zfh-2, zfp-1
